Hypersensitivity
Homo sapiens, Enrichr library PhenGenI Association 2021

Set type: genes mapped to variants associated with a trait
Resource: https://www.ncbi.nlm.nih.gov/gap/phegeni

Genes (87):
- LINC00709 (long independently transcribed non-coding RNA 709)
- TSLP (thymic stromal lymphopoietin)
- TLR6 (toll like receptor 6)
- HLA-DQB1 (major histocompatibility complex, class II, DQ beta 1)
- IKZF1 (IKAROS family zinc finger 1)
- SLC25A46 (solute carrier family 25 member 46)
- EFHC1 (EF-hand domain containing 1)
- LRRC32 (leucine rich repeat containing 32)
- RNA5SP299 (RNA, 5S ribosomal pseudogene 299)
- SUMO1P5 (SUMO1 pseudogene 5)
- SBNO1 (strawberry notch homolog 1)
- LPP (LIM domain containing preferred translocation partner in lipoma)
- ANAPC1 (anaphase promoting complex subunit 1)
- HLA-DQA1 (major histocompatibility complex, class II, DQ alpha 1)
- IL36R (interleukin 36 receptor)
- MIR629 (microRNA 629)
- RANBP6 (RAN binding protein 6)
- MICA (MHC class I polypeptide-related sequence A)
- RNA5SP375 (RNA, 5S ribosomal pseudogene 375)
- CEP120 (centrosomal protein 120)
- RPS5P5 (RPS5 pseudogene 5)
- SPMIP7 (sperm microtubule inner protein 7)
- RPS3AP21 (RPS3A pseudogene 21)
- ZBTB9 (zinc finger and BTB domain containing 9)
- PTGER4 (prostaglandin E receptor 4)
- MIR1204 (microRNA 1204)
- CRNN (cornulin)
- IL33R (interleukin 33 receptor)
- EMSY (EMSY transcriptional repressor, BRCA2 interacting)
- SLC6A15 (solute carrier family 6 member 15)
- OVOL1 (ovo like transcriptional repressor 1)
- SETP16 (SET pseudogene 16)
- AP5B1 (adaptor related protein complex 5 subunit beta 1)
- IL33 (interleukin 33)
- IKZF3 (IKAROS family zinc finger 3)
- KIF3A (kinesin family member 3A)
- RPL7P46 (ribosomal protein L7 pseudogene 46)
- IL2RA (interleukin 2 receptor subunit alpha)
- RPL34P8 (ribosomal protein L34 pseudogene 8)
- GSDMB (gasdermin B)
- FCER1G (Fc epsilon receptor Ig)
- IL13 (interleukin 13)
- RPL6P25 (ribosomal protein L6 pseudogene 25)
- LINC00603 (long independently transcribed non-coding RNA 603)
- HLA-S (major histocompatibility complex, class I, S (pseudogene))
- HMGN2P8 (high mobility group nucleosomal binding domain 2 pseudogene 8)
- UCMA (upper zone of growth plate and cartilage matrix associated)
- PLCL1 (phospholipase C like 1 (inactive))
- STAT6 (signal transducer and activator of transcription 6)
- IL4R (interleukin 4 receptor)
- NAB2 (NGFI-A binding protein 2)
- PHYH (phytanoyl-CoA 2-hydroxylase)
- BAK1 (BCL2 antagonist/killer 1)
- CLEC16A (C-type lectin domain containing 16A)
- ABO (ABO, alpha 1-3-N-acetylgalactosaminyltransferase and alpha 1-3-galactosyltransferase)
- RPS6P23 (ribosomal protein S6 pseudogene 23)
- KIRREL3-AS3 (KIRREL3 antisense RNA 3)
- ELL (elongation factor for RNA polymerase II)
- HNRNPCP4 (heterogeneous nuclear ribonucleoprotein C pseudogene 4)
- RBFOX3 (RNA binding fox-1 homolog 3)
- ETS1 (ETS proto-oncogene 1, transcription factor)
- FOXA1 (forkhead box A1)
- IL21R (interleukin 21 receptor)
- ADAD1 (adenosine deaminase domain containing 1)
- SMAD3 (SMAD family member 3)
- NFATC2 (nuclear factor of activated T cells 2)
- WDR36 (WD repeat domain 36)
- PEX14 (peroxisomal biogenesis factor 14)
- IL2 (interleukin 2)
- RANGAP1 (Ran GTPase activating protein 1)
- LINC00299 (long independently transcribed non-coding RNA 299)
- DDX6 (DEAD-box helicase 6)
- FLJ40194 (uncharacterized FLJ40194)
- D2HGDH (D-2-hydroxyglutarate dehydrogenase)
- PVT1 (Pvt1 oncogene)
- LCE5A (late cornified envelope 5A)
- MARK2P15 (MARK2 pseudogene 15)
- IL21 (interleukin 21)
- RERE (arginine-glutamic acid dipeptide repeats)
- NPAS3 (neuronal PAS domain protein 3)
- SUFU (SUFU negative regulator of hedgehog signaling)
- TLR1 (toll like receptor 1)
- UACA (uveal autoantigen with coiled-coil domains and ankyrin repeats)
- ZBTB10 (zinc finger and BTB domain containing 10)
- DOCK9-DT (DOCK9 divergent transcript)
- GTF3AP1 (general transcription factor IIIA pseudogene 1)
- TTC6 (tetratricopeptide repeat domain 6)
